Fetal Development-L2-Eye-Smooth Muscle Cells
Homo sapiens, Enrichr library Azimuth 2023

Set type: marker genes of a cell type
Resource: https://azimuth.hubmapconsortium.org/

Genes (9):
- HR (HR lysine demethylase and nuclear receptor corepressor)
- MET (MET proto-oncogene, receptor tyrosine kinase)
- MLANA (melan-A)
- PAX3 (paired box 3)
- PMEL (premelanosome protein)
- TEX41 (testis expressed 41)
- TFAP2A (transcription factor AP-2 alpha)
- TRPM1 (transient receptor potential cation channel subfamily M member 1)
- TYR (tyrosinase)
